Kinase: NTRK3 (neurotrophic receptor tyrosine kinase 3)
Species: Homo sapiens
Database: KEA3, STRING library
Content: functional partners from STRING

Associated proteins (2038):
GRIK3, DOK2, RHOBTB3, NCAM2, PVALB, DYNLL1, SP4, EYA1, CELF4, STAT5B, TSHB, NSF, LDB2, ARL8A, MAPK10, PPP3CA, EPHA7, IGF1R, L1CAM, RNF38, FZD8, MSH2, LMX1A, FAM135B, NIM1K,
CADPS, BUB1B-PAK6, STX1B, PROK1, RAD51B, GRAPL, USH1C, SAMD3, POM121, UCK1, DUSP26, SSH1, H2BC1, BTBD1, HCRT, TYR, REM1, CDH1, SMAD9, GSG1L, CD4, CADM2, CALM1, GPR149, DPP6,
RALB, SLIT1, MOG, RBPJ, NRAS, PTPRR, CCDC144A, RASL11B, H3C4, RTN1, CDKN3, TRIO, CNTN4, SHOX, PTPN13, ROBO2, JAG1, CTSE, SYP, DLGAP3, ARHGDIA, DERL3, MAPK9, ETV4, GRIA4,
RAD51C, DMRT1, MAPK6, MAP2K5, PPP1R9A, TWIST1, H3C8, CD44, ZIC2, BAX, KAT2B, VSNL1, CCKBR, GABRG1, LHX1, PTPRH, NCAN, ZFYVE19, SHANK1, NLN, MAF, NKAIN2, FBXW2, TNF, NTF4,
UCK2, CDC14B, KIF12, PDYN, NRCAM, WDR25, FZD10, TGFB2, MAPK14, UNC5A, USP32, CACNG3, TIAL1, MC4R, ASIC4, MYSM1, TRIB1, WLS, LRFN2, PTPN3, FGF9, CCND1, SCN9A, NEUROD6, HTR3B,
NHERF4, ARL1, CDH12, CDC7, PDGFRB, ETV6, PLCB4, NPY2R, CREBBP, TUBB4A, NRXN1, HRAS, LILRA4, RASL10A, CLIP3, SORL1, FBXW11, CBL, TRAF7, HELT, PIK3C2G, FKBP4, EFNB3, HOMER1, NEGR1,
KDM6B, MSH6, DOK5, HTR2C, GFRA2, SFRP2, LRRTM4, GPR37L1, GRM4, RAB11A, HUNK, PTPN22, WNT8B, ANKRD17, SH3GL2, RAP1A, SOX10, INHA, HCN3, ARL5A, HACD4, RHOG, LRIG1, EGR3, DPF1,
RAPGEF4, NTSR2, CTSL, KCNIP4, PPP5D1P, CD59, DSTN, KIF19, LRRTM3, RASL10B, ACSL5, STK32C, PPM1A, SCN3A, CALM2, GRIP2, MAP1B, DBX1, EGR2, WIF1, RXFP1, TMEM130, ZNF274, FRAT1, TRPM8,
BMP15, ASIC2, SEMA5B, NCALD, PPTC7, MAP2K2, SIX4, HAPLN2, BRCA1, HDC, MDS2, ARL5C, NOTCH2NLA, DTNA, LDB3, PSD, FZD9, SCRT1, RGMA, SEMA3E, LRRC1, CDH10, BRCA2, MIB2, PPARG,
PLCB3, MDGA1, GRID1, GAB4, SCD5, RHBDL3, PDZRN4, PAX8, BMP3, BCS1L, FGF8, SOX1, PPP4C, SASH3, ANK1, LRRN1, IPMK, ARPC2, SEMA6A, KLHL1, ZNF16, LENG8, PIEZO2, NPY5R, ABCC8,
SCN11A, RASD2, EFNB2, PPP2R5C, FGF12, ALG11, PNMA8B, TFG, GRM2, PTPN1, GABRA4, GABRA5, NPPB, KLF3, KIRREL3, GUCY2F, IGSF9B, MAPK13, PGR, SMYD3, NRG2, RHOV, MAP1A, EGR1, MYC,
LONRF2, GFRA1, HEPACAM, PAX6, ATP1A2, KDM6A, PSPN, PARD6G, SV2B, PIM2, EFNA5, GRIK2, MAML2, JAKMIP3, LRRC56, WNT5A, FGF17, TAFA4, PTPRB, ZIC4, PLCZ1, RAB12, GZMM, SIL1, ZNF146,
NGFR, FMN2, XRCC6, GP9, COL28A1, MECP2, DRD3, CXCL12, KRT7, PARK7, SETDB1, BCL2L1, FRZB, GRIP1, PIRT, SMAD3, PIGA, CECR2, TGFB3, PROKR2, PTPN9, PCSK2, GFRA3, LNX1, KLF7,
RYR2, EGFR, RHOT1, CDK5R2, DGKB, PPP2R3B, RASGRF1, RAB2A, H3C3, RARA, CELSR3, RGS19, ARL13B, HMCN2, PPP1CA, SLITRK4, AGBL1, UBE2T, DVL3, NRP1, STK32A, TTBK1, CHL1, CLEC2L, PARD6A,
OSM, KIF3B, ROBO1, PPEF1, ATAD2B, SGK2, CDNF, RGS11, GRK3, IL1RAPL2, ALX1, OPCML, IRS1, CDK5, STK32B, PLCH2, AXL, NCOA4, WNT2, MAP2K4, MAPK1, PTPRN2, LRFN3, MBP, HACE1,
AR, ENO2, LRRN2, FOXG1, FKBP5, ATP7B, NPY4R, ELAPOR2, RTN4, EPHA3, EDNRB, CAMK4, MAPK15, LMO3, AXIN2, HSP90AB1, AZGP1, VAMP4, RHOJ, GDF15, MYO6, PHF10, CHGB, MPZ, WSCD2,
PAK4, RAP2A, OLIG1, SOS1, RMC1, HMGA2, ARL14, MAGEH1, PSEN1, MAGI3, CDKN2A, NRXN3, IDH1, SACM1L, RAB11B, FKBP14, POU4F2, SH2D1A, CA10, HDAC2, ARL17A, SLC17A8, SEMA6B, PPM1E, HSP90AA1,
USP9X, EPS15L1, EXOC4, MAGI2, PLCG1, ARC, LMTK3, SYNPO2, FANK1, PLXNC1, LRG1, PAPLN, DMC1, E2F3, SHC1, LRRC4B, STOML3, KIF26A, RSU1, BRSK1, UBE2E2, RASD1, ADGRB3, FLRT1, ANKRD6,
RAB39B, EPHB2, RAD51D, DERL2, CACNG7, CYP46A1, FLRT2, CAMK2B, PAX7, UAP1L1, RGS12, POMGNT1, ATP11B, RNF20, HCN1, BSN, CBLN1, KIF5C, PPM1D, CLIP4, KCTD4, NLGN4X, OMG, SCN2A, PTPRD,
HOXB1, PDP1, CHIC2, SUV39H2, GDF7, GABRA6, NCK2, DAAM1, POU4F3, NFASC, CRTC3, ANKHD1, HECW2, WNT7B, PPEF2, BRINP1, UBE2O, ALB, SYT2, NEUROG1, DISC1, ASIC1, SEMA3G, GRIA2, EPB41L2,
CAP1, TLCD1, DLX2, KIF1B, CRB1, PPM1L, SH2B1, ZNF563, PTPRE, NTN1, PPP1CB, APBA1, NF2, LNX2, KIF2C, TRAF6, PURB, PIK3C2B, SLC35F3, DLG4, ELAVL3, NTRK2, CDH4, CNR1, PRKN,
KCND3, ZIC1, IPCEF1, SCRG1, LRRC49, CRLF2, SCN2B, PCDH8, KIAA1549, DNM3, PLA2G2A, NHERF1, PKM, POLD1, ZNF518A, ETNK1, EML4, BMP7, FKBP8, PTPN6, TRIB3, SMARCA4, PTPN4, SPTAN1, GLI2,
TAB1, GRAP, ANO1, CSF1R, SNTG2, CYTH2, ERMN, JUN, INS-IGF2, VAV2, TEK, ITPKC, RAC3, DNAJC27, STYK1, SLC24A2, IGF1, MATN4, DVL2, UBE2I, PLXNA3, ERLEC1, SUMF2, PLP1, KCNA2,
ACTL6B, SNX25, RAB39A, TRPC3, CHRM3, GSK3B, PHYHIP, NCK1, KCNH3, NF1, IL1RAP, SYT11, ANKS1B, CREB1, SCG3, GABRR3, PLXNA1, PIK3C2A, EIF1AX, LILRB3, ARF3, WNT10A, REM2, GALNT17, LEFTY1,
OTOF, SLC17A7, SAMSN1, BCAS1, SNCB, CDKN2B, ADGRA1, PHOX2B, MCF2L, GABRA1, C9orf78, SP3, HOXB6, NPS, SH2D1B, NEK1, CHRM1, KIF9, TNR, GYS1, ABI2, RBM15, PRKAA2, GNB2, SEMA6C,
PTPRA, VSTM2A, CRTC1, NFIC, PLCD4, IL6, PLXNB2, PDZK1, RAF1, PLXNB1, KIRREL1, PLAG1, DYRK2, MARCHF7, PRICKLE2, CCDC6, LRRC4C, EYA4, MST1R, RAB25, STAT5A, LRRC55, DRD5, ISL2, PHLPP2,
TUBB2A, HTR1D, NLGN3, GRIA1, FABP7, BARHL2, PTPRM, FGF3, HTR1A, ABI3, NYX, PDE10A, CDKL2, RABL2A, GFAP, SOX3, FKBP9, RGS10, PASK, CDH8, STAC2, FOXP1, CD58, GABBR2, ADCYAP1R1,
SLC32A1, ISL1, HNRNPH1, CNTF, SH2B3, UBE2L3, CALM3, PPP2R5B, H3C7, GAK, VPS11, CNTN6, NUMBL, NDRG4, TGM2, RUNX1, FUT9, BRD3, CNTN1, EDIL3, GRAP2, NECTIN4, PIK3CA, SPAG6, CSNK2B,
GAB1, FAM163B, RTN4RL1, TPST1, ARL4A, RGS20, DYRK1A, SYTL4, ATP1A4, NHERF2, STXBP5L, ITGB8, ATP6V1G2, UBE2J1, CDH22, MET, FLT4, NTS, HELZ2, RHOT2, GET3, VPS35, LSAMP, UBE2S, HHATL,
SHISA6, NXPH1, YWHAH, GAPDH, LIF, FRS3, SMUG1, LRRC3B, PTPRO, SLC6A2, KIFC3, RAB27A, CALB1, IGSF21, CHRNA4, IGLON5, PCDH17, LMX1B, YWHAZ, PTPRF, SAMD5, STMN4, TRPV2, TRPV1, FKBP11,
KIF24, PTPRK, ST8SIA3, DVL1, LIN28A, KIF3C, MEF2A, UBE2G1, RHEB, INHBC, BCAN, CRB2, ARHGAP33, GPR12, FKBP2, RGS17, FNTA, EPHA1, SUGT1, LRRC7, BMP6, KLF4, WNT5B, RGS13, CYLD,
RIT1, KCNA4, LDLR, H3-7, DAAM2, SSH3, DNTT, ASCL1, ARL4D, GBX2, STRN, NAP1L5, PAG1, UNC79, CD34, AMER2, PTPN21, FKBP6, HNRNPH2, GDF11, KCNJ10, RGS7BP, GDF1, FCMR, QKI,
POU4F1, INHBA, ATF3, MAP2K7, DSG3, FKBP3, NODAL, ILK, KLC1, NRXN2, SFRP4, LRFN1, LRFN4, STAT3, SMAD7, PMP2, AP3B2, PLD1, RND1, BRAF, AKAP6, KRT8, UTRN, RALA, CNTFR,
DOK4, RNF112, PTK2, GRM5, MAOA, SLC6A4, OS9, TP53RK, RGS2, TRMT9B, PGM1, FZD7, SLIT3, MAP3K5, UGP2, VGF, MYO9A, CELF3, POU3F3, PLXND1, TRIM5, GAL, CASKIN1, ZNF483, DSCAML1,
FNDC4, CAMTA1, AGAP1, NLGN1, TCEAL6, AFAP1, RHOU, GOPC, SRC, RHOF, MARCHF11, KIF26B, NTNG2, ARL5B, SYNJ1, BMP8A, RGS18, RRAD, TYRO3, KCNJ6, CACNG2, TSSK2, IGFBP7, COQ10A, NUMB,
GFRA4, ARL4C, PDZD2, DOK7, FZD5, RNF44, DPYSL2, MEGF11, FBN1, AVP, FGF13, BRINP2, EGFLAM, KIF6, UBE2C, RAB9B, BANF1, RGS16, APC2, CHD5, UEVLD, SHH, RAB3C, TIAM2, TSSK4,
EDN3, IL2RG, JUP, CERS1, CHD9, CHMP3, SST, ATXN2, UBE2D4, TAMALIN, LPAR1, TLN2, SHC3, LGI1, USP8, RPS6KB1, AKT3, CTTNBP2, PAXIP1, SKP1, CD74, ABL1, CBLC, GRIK5, PKHD1L1,
INPP5E, RHEBL1, GATA3, SLITRK1, MT3, GDF9, CRMP1, LRTM2, GPR6, KIF18A, SRF, SYNE1, KCNAB3, RPL10, IGF2, KCNK9, CACNA1G, ACAD10, CNTN2, NEFH, CADM3, HMGCR, IGSF10, MAGED1, TERT,
DNAJC6, SDK1, ARL6, CHKA, PCDH9, KIF2B, FKBP10, GRB2, RNF31, PPFIA1, SEMA4F, HGS, TBR1, PTPRU, GALC, STK11, TBC1D24, TEN1-CDK3, SEMA4D, SORCS3, PTPN12, ATCAY, TRPC6, GAD2, PAX5,
NRTN, JAK2, SCN8A, RHOC, TSSK6, H3C11, GAS7, PHACTR1, MTOR, RGS1, WNT1, DLG1, RHOD, NOG, CALY, PDP2, KIF17, CDH19, TSSK3, REST, KCNH8, DLG5, CABP5, USH2A, EFR3A,
SYT1, YWHAQ, NOS3, PPP1R12A, GRIN2C, PREX2, PIK3CB, VAMP2, NELL2, SLC9A9, ATOH1, MPPED1, RGS8, IL16, TIE1, MYCN, PPP3CC, RESP18, SEMA4B, KIF5A, NRG3, LRIG3, GRIK4, IL1RAPL1, LRRN4,
BTRC, SCG2, ALG1L2, DLGAP2, FGF2, ERAS, KCNQ3, WDR17, NTSR1, SH3PXD2A, MTNR1A, DRD4, ARHGEF9, ITPKB, CPNE9, LILRB1, MAP2K1, ULK2, KIT, RASL12, MUTYH, SNCA, TSC2, UBE2E3, PPP2R2C,
HOXB5, PREX1, ZMYM2, DRGX, RET, SYT4, NTNG1, NRGN, RASGRF2, PIM1, IGDCC3, KANK1, P2RX3, RIT2, CSRNP3, SPHKAP, SLC26A3, PPP6C, GRM1, ASB14, SEMA4C, HES6, INHBB, PPM1F, ERBB2,
GDF10, FRMPD2, ZMYM6, TH, TGFBR3, CASP9, NRG4, LIFR, STXBP5, KIF18B, BRDT, MLH3, CFL2, EPHA2, SOX11, CLN6, WNT16, ALG2, AQP4, CUX2, SMAD4, FGFR1, IGHV4-38-2, FHL5, MSI1,
SNAI1, HES5, KMT2A, ADCYAP1, KCNAB2, APLP1, PDGFA, HSPG2, SNAI2, INS, S100B, PPFIA2, COMT, IGSF9, FGFR2, BAZ2B, PDZD7, DCX, MN1, PEX12, SH3PXD2B, FMNL1, NGB, GABRA3, PTPN23,
POU3F2, UBE2D3, NPM1, PLCD1, WNT9A, PPP2R5A, LINGO3, FCHO1, RND3, EHD4, SSX1, ECE1, DGKH, PRICKLE1, CNTN3, GDF2, SPATA13, UBE2W, SLC17A6, MARK3, SOD1, PCDH15, IGHV3-15, CDKN1B, INPP5K,
PTPN18, PURA, FKBP1C, MCF2L2, EIF4G3, ARID2, SNAP25, CLVS2, NEFL, SLC6A7, LRRTM2, ATP8A2, LRRTM1, ATP2B3, SLC7A14, NOS1, VAV1, THSD7A, FRAT2, MAP2, DKK1, GLUD1, RTN4R, STXBP6, PROX1,
PLXNB3, PTPN7, IP6K3, PPP2CA, ONECUT2, DLX1, MT-CO1, AMY2A, FCHO2, PLCB2, FAM131B, MYT1L, SCN1A, TLX3, BMP8B, RYK, SEZ6L, CHRND, KCNJ9, KCNC2, KIF20A, CARTPT, SLC1A1, TAF7, HIPK4,
BAZ2A, IRS2, ACTB, GREB1L, SMG1, PMS2, TRIB2, SCGN, MPDZ, ABI1, GRM8, FGF14, EPOR, FSHB, PENK, PTPRC, PKLR, WASL, TBKBP1, ZNF680, TNFRSF1A, IGHV3-43D, ARL3, UBE2R2, VLDLR,
SLC30A7, GRIN2A, GRIN1, ZEB2, CPLANE2, PPP2R5E, SEMA3F, SPEN, WHRN, GABRD, FZD4, CALN1, LFNG, TAC1, PLCH1, CD2, OPALIN, UBE2K, HSPBP1, PARD3, KSR2, NEK3, BRD4, PIK3R1, LMO1,
ISLR2, KIF3A, TCF7L2, KCNH4, GAP43, UBE2D1, SPARCL1, CNTNAP4, NOTCH1, NOTCH3, GDF6, KIF21A, CHRD, SLITRK6, RASL11A, SEMA3D, SPTBN4, RHOA, PRELP, UCKL1, CDH20, PTPN14, NUDT3, SCN3B, NGF,
TTYH1, RGS4, RALGPS1, TSC1, MMP3, PIK3CG, DERL1, SEPTIN4, RGS9, NCS1, ARF6, KIF15, KCNIP1, ABL2, DCLK1, PLD2, NR2E1, KALRN, NEDD4L, TNS1, LRFN5, SLITRK5, CPNE6, PAK2, LHX2,
AP3B1, CBLN4, RRAS2, ARL10, GEM, SEMA3B, KDR, SMAD5, IRAK1, GNAO1, MATN2, PTPN11, SLC39A12, PPP2R2B, SEMA6D, STK40, PPM1B, TNFSF4, DLG2, NACC2, EHMT1, FRRS1L, RABGEF1, UBE2A, MAG,
TLR2, MLH1, TXNIP, JAKMIP2, PRICKLE3, ARPP21, CEBPD, MYO16, CFL1, CAMK2D, TRIL, RIMS1, RAB42, GNAS, NDN, GPM6A, SHC4, PARD3B, FBN3, PLXNA2, TSSK1B, SLC1A2, ZNF618, SLC6A17, AKT1,
FRS2, YWHAB, CBLN2, WNT8A, HGF, DMD, RPTOR, FZD1, MAP3K21, TFE3, CCK, NCKAP1, RUNX1T1, PTPN20, LILRA6, HRH3, NAP1L3, TMEM235, ERBIN, ASPN, FURIN, UBE2E1, UCHL1, PALS2, GABRG2,
RAB4A, RAB14, CACNA1A, THOC5, STARD9, SSH2, FKBP1B, PTCH1, RHOBTB2, ZBTB18, SEZ6, GRIK1, FOXO1, CASK, MATN3, FOS, SFN, AZI2, LINGO1, BACE1, PSMC2, EPHB6, UBE2D2, TACC3, KIF5B,
RBM15B, VEGFC, EDN1, BPTF, FN1, LILRB2, RHOH, ZNF622, VANGL1, CDH9, KCNV1, GDF3, DNAH9, FAM174C, NARS1, GATA2, CALB2, RGS7, PSMB10, CDK3, BAZ1B, CUX1, ERBB3, DAD1, RCOR1,
FAT3, WNT11, PLCD3, ATP2A2, LRRK2, KIFBP, SH2B2, CSPG5, LY6H, FGF1, H3-3B, ARL8B, LRIT1, ARHGEF4, EEA1, H3-3A, CHAT, RERG, CDC34, CAP2, NEUROG2, HIPK2, CRKL, PSD3, PAK5,
ILKAP, IRS4, BMP4, ATXN2L, DIRAS1, CDKL5, PABPC1L2B, VCP, HTR1B, UCHL3, LPXN, KCNF1, SS18, FBXW7, AGRN, PIM3, H3C2, SYNPR, SIN3A, CHRNA7, NTF3, NME8, GPN2, BARHL1, ITSN1,
RAP1B, FZD2, DIRAS2, HPCA, IGHV3-11, VPREB1, MAPK8, RAP2B, TGFB1, FZD6, PIP, LILRB5, NPY, MMP7, UBE2N, CTNND2, C1GALT1, PHOX2A, SYN2, KCNAB1, CORIN, ZFPM2, VEGFA, GLI1, MAPKAPK5,
SMARCB1, MPRIP, SYNJ2, HTR2A, ARL17B, FLT1, GNB4, WAS, DEF8, FMOD, RASA1, CYTH1, DRD1, RPH3A, AK2, CLSTN2, RAB4B, RAB5A, PRKDC, CTNNB1, SASH1, CELF5, SDK2, SHC2, CTNNA3,
EPHA5, MYOG, PDZD11, PAX3, HSPA4, RGS5, RAC2, PPFIA3, KCND2, CACNA1E, RORA, ANK2, H3C1, IL3, CNDP1, KIF2A, MRAS, PDIK1L, MELK, MOBP, MPP2, SHOX2, PLCE1, RUNX3, EFNA1,
CHODL, ASTN1, SYT5, PTEN, DLGAP1, DOK1, ACHE, PDPK1, MAOB, PRKAA1, VSTM2B, SGK1, HPCAL1, RHOQ, SEMA4A, HOXB7, NES, NALCN, CADPS2, DISP2, KIDINS220, CALCA, HUWE1, DYNC2H1, BCAS4,
FGFR4, SLC6A1, ARF1, SYN1, ZFYVE1, SNAP91, IQSEC3, STK25, OLFM3, YWHAE, VAV3, SMO, HIC1, CCDC141, DAB1, MDM2, APPL1, AXIN1, PTK2B, GIPC1, ETNK2, OGT, NRP2, TRPA1, NCOA2,
UNC80, PP2D1, PARD6B, COQ10B, LOX, PTPRZ1, BIRC6, SEMA7A, SGK3, DOK6, DIRAS3, NAPSA, NPL, BEX3, TRIM23, KAT2A, VANGL2, RNF40, PLCL1, SHANK2, HSP90B1, GLRA3, PRDM1, UNC5B, PPP5C,
MRGPRD, LILRA2, PGM2, IL10, EPHA6, INPP5J, TPH1, RAD51, KIFC2, EPHB1, TNK2, MYO7A, ARL15, GNG3, EFNA3, SFRP5, SLC35F1, DDX55, TRAP1, SEMA4G, WNT6, SLITRK3, HEY1, GREM1, FGFRL1,
SRGAP3, FGFR3, KIF16B, NRG1, INHBE, NEO1, INPP5B, ZNF804B, LRRC4, PPM1K, DLG3, EDNRA, RBFOX1, CACNA1C, PGGT1B, WNT10B, HTR1E, DIXDC1, CDK5R1, SLC11A2, ELP1, DCN, THADA, HTT, CRK,
SMARCA1, PDGFRA, ZNF217, PLCL2, CYTIP, LRCH4, SPIC, PTCHD1, CDK2, VIP, CABP1, SNTG1, GRIN2B, MEF2C, ALK, UBE2B, LILRA1, CTSD, NFIB, FRMPD4, ADCY2, KIAA1614, CAMK2G, H3C6, SCRIB,
PI3, CDYL, SEMA3C, NAP1L2, STMN2, RAB2B, ARTN, GABRB2, GDNF, H3C10, SEMA5A, TIAM1, GNAQ, EYS, TNFRSF1B, ADAMTS13, PTPRQ, OCRL, CNKSR2, LRRC53, NOVA1, PLG, PPM1G, MYH11, SEMA3A,
BMAL1, B3GAT1, HAP1, ARL16, TAF7L, RALYL, ATRX, MAPK3, STYX, CASP3, EHMT2, RAB7A, ARAF, GRID2, FKBP1A, WNT7A, MUSK, CAMK1D, CARF, SLC11A1, RGS6, TP53, NEUROD1, PTPRG, RRAS,
DNAJC10, ALG1L1P, SLC18A3, KIF20B, RBFOX3, ATP2B2, HPCAL4, KNG1, RAG2, ACSL6, CYCS, PPP1R16B, DZIP1, EWSR1, XRCC3, AIF1, EP300, FOXD3, CACNA1H, GRM7, SLC9A5, EMX2, JAG2, CBLB, WNT9B,
CDS2, POU3F4, PAK3, TAFA1, DDR2, CHGA, LEFTY2, THRA, MAP3K15, SCN7A, VAX1, HEYL, NLGN2, PLCB1, MAPK4, KCNC1, A1BG-AS1, RERGL, DENND4A, UNC5C, UNC13C, H3C12, RHOBTB1, SORCS2, GPC4,
PPP1CC, BDNF, APC, PCDH11X, MAPT, PMS1, FAM107A, SQSTM1, GNA11, NELFB, PJVK, CAMK2A, RTN4RL2, TLR4, ARF5, KLF15, ERBB4, KIF25, AJUBA, NIPBL, SPOCK3, KIRREL2, CHKB, PTPRS, ELAVL4,
ETV5, MAPK12, FBN2, ARL9, ZMYND8, PPP2R3C, ATP1A1, MAST1, PPP2R3A, DUSP18, KCNIP2, HTR5A, MYLK2, APP, ATP1B2, RPL10L, CTNNA2, SMAD2, FGL1, PATJ, ASIC3, ANK3, ARL11, CD109, AMH,
UBE2Z, BMP10, PTPRN, RAC1, SLC2A1, HTR3A, YLPM1, E2F1, WNT2B, CDC42, PAX2, CNTNAP2, ROS1, NR3C1, MAPK8IP2, INPP5D, OXT, GABBR1, BRD2, ARF4, PLXNA4, GDF5, NPAS3, MAPK11, PPP3CB,
BRSK2, CLSTN3, EFNB1, PPP2CB, E2F5, CASKIN2, DSCAM, GSK3A, MAPK7, SUV39H1, MRAP, SCN10A, SRRM4, SLC1A3, CBLN3, DAGLA, PSMB7, LRIT3, KCNQ2, SLC4A8, WNT3, RELN, PPM1N, BAZ1A, PTPN5,
GYS2, SRSF6, EFNA4, RGS14, NEFM, SP8, MAP3K6, EGF, PPP1R1B, GRID2IP, PLAGL2, OPRD1, KCNA1, RIMS2, SFRP1, EML5, FZD3, YWHAG, NCAM1, GUCY1A2, SORT1, OLIG2, HS3ST2, ALG1, NTM,
CHRNB2, FLT3, MAFA, RABL2B, PPP2R5D, SOX2, PTPRT, PTPN2, GSR, FBLN7, BMP5, NPY1R, MRPL16, UBE2L6, PSD2, EPHA4, FAIM2, KIF1A, CACNA1I, DOK3, RAP2C, UBE2U, GAD1, LRRN3, RHOB,
UAP1, ACTL6A, CDH17, SYNJ2BP, EZH2, PTN, WNT3A, PPP1R12B, RND2, MMD2, SLIT2, UROD, CRHR1, DRD2, EPCAM, WNT4, ASB3, KIFC1, CACNA1B, GRM3, BMP2, RGS3, ADAM22, PAK1, PLLP,
INPPL1, ATP7A, EFNA2, PIDD1, KCNB1, HTR7, CXCR4, ETV1, LRP1B, RSPO2, CX3CL1, LRR1, MATK, MSTN, ENO1, GALNT12, FKBP15, RAB7B, SLC12A5, FMN1, TMPRSS2, WT1, LOC102724560, MEGF10, FSTL5,
CACNB4, IGLL5, ATM, PTPRJ, CDH2, WDR64, JUND, AVIL, KRAS, GPM6B, NELL1, SLF1, HECW1, NFYB, LRGUK, ITSN2, NOTCH2, SLITRK2, MIB1, SPPL2C, SGIP1, CDK4, RGS21, TSHR, ANO3,
PLCG2, PDGFRL, TMEM87B, ZNF536, TPM3, AMY2B, CDH23, FGF19, GRIA3, ESR1, FKBP7, PTK7, NWD2
